Set: SH-10-TC
Species: Homo sapiens
Database: Enrichr library DepMap CRISPR GeneDependency CellLines 2023
Set type: genes whose CRISPR knockout reduces the fitness of a cancer cell line
Resource: https://depmap.org/

Genes (326):
ABHD11, ABRAXAS1, ACHE, ACOT12, ACSL3, ACTR3C, ACTR5, ADGRE2, AGL, AGTR1, AHCYL1, AHDC1, AHNAK, AJM1, AKTIP, ALG12, ALG6, ANAPC13, ANKRD11, APH1A, ARF1, ARHGAP11A, ARMC10, ASPM, ASS1,
ATAD2, ATF7, ATP23, ATP5MC1, ATP5MC2, ATP5MG, ATRN, AUP1, AURKAIP1, BET1, BRD2, BTBD9, C1orf56, CACNB3, CAD, CARM1, CD276, CD6, CDH2, CEPT1, CFAP77, CHMP1A, CHTF8, CIAO2A, CKS2,
CLK2, CMIP, CNOT6L, COASY, COG2, COG4, COMMD8, COX11, COX5B, COXFA4L2, CSTF2, CTNNB1, CTTN, CYB5B, CYFIP1, DDA1, DDN, DERL2, DHODH, DNAJA1, DNAJC10, DNAJC3, DNLZ, DOCK7, DPH1,
DPH6, EEF1D, EEFSEC, EFNA3, EFR3A, EIF3L, EIF4E2, EIF4EBP2, EIF5B, EMC1, ENO1, EPN3, EPOP, ERN1, EXOC2, FAAP20, FAF2, FAM229A, FBXO36, FERMT2, FMNL1, FOXO3, G3BP1, GART, GATAD2A,
GGNBP2, GIGYF2, GLI1, GOLGA6B, GOLGA6L6, GOLGA8N, GPI, H1-4, H2AC25, H2AC7, H2AC8, H2BC18, H3-3B, H3C1, H3C7, H4C1, H4C5, H4C7, HAP1, HCFC1R1, HEATR5B, HEMK2, HIKESHI, HNRNPA1, HNRNPA1L2,
HOXA9, HOXC10, HSBP1, HSD11B1L, HSPA6, IDH3A, IGLON5, IMPDH2, INTS15, IPPK, ITGAV, ITGB5, KATNB1, KCNK12, KCTD10, KDM8, KDR, KIF14, KIF22, KRAS, KRT31, KRT86, KRTAP9-6, LACTB, LAMTOR4,
LCE3A, LPCAT3, LRP1B, LRRC37A2, LST1, LUC7L2, LY9, MANF, MAP7, MARCHF5, MARCHF9, MBTPS2, MCCD1, MEIOC, METTL1, MEX3A, MGAT1, MRM1, MRPL1, MRPL19, MRPL24, MRPL9, MRPS15, MRPS18B, MRPS2,
MRPS27, MSL1, MT1G, MT1X, MZT2A, NAA35, NCKAP1, NDE1, NDUFA6, NISCH, NPB, NRN1, NSMCE1, NT5DC1, NUDT16L1, NXT1, OR4K1, OR4N2, OR6B2, OR8I2, PABIR1, PCED1B, PDCD5, PDCD6IP, PDPR,
PDZD4, PEX10, PEX6, PFAS, PGP, PI4KB, PIAS1, PIGO, PIGY, PIK3CA, PIK3R4, POLR2M, PPM1J, PPP1R1A, PPP6C, PRAMEF18, PRDX1, PSTK, PTBP1, PTK2, PTMS, PXN, RANBP1, RARS2, RBM10,
RBM15, RELA, RHOF, RHPN1, RILP, RMND5A, RNF168, RNF31, RPP25L, RRAGA, RSPH9, SCG5, SEPHS2, SEPSECS, SERF2, SETD2, SETD5, SETDB1, SETX, SIGLEC11, SLC19A2, SLC25A10, SLC35B2, SLC39A10, SLC3A2,
SLC4A7, SLC6A17, SLFNL1, SLIRP, SMARCA4, SOWAHC, SPNS1, SPRING1, SRC, SREBF1, SRSF9, SSBP1, SSBP3, SSX3, STIP1, SULT1A1, TAPBP, TAPT1, TBC1D10C, TBL1XR1, TCERG1, TENT4B, TEPSIN, TIMM17A, TKT,
TMCO6, TMEM167A, TMEM201, TMEM216, TNS2, TNS3, TRIM43, TRIM46, TRIM9, TRMT10A, TROAP, TSC22D2, TSEN34, TSHB, TUSC2, UAP1, UBA5, UBE2Z, UBE3D, UBE4B, UBIAD1, UFM1, UGP2, UMPS, UNC50,
USP19, USP34, VCL, VEZF1, VPS45, VPS4A, VTI1B, WAC, WARS2, WDR26, WDR73, WDTC1, WNT9B, XAGE3, ZACN, ZBTB7A, ZBTB9, ZFC3H1, ZFP36L1, ZFP36L2, ZNF143, ZNF511, ZNF579, ZNF593, ZNRD2,
ZRANB2
